# PAPD5

Organism: Homo sapiens
Source: miEAA, NPInter mature

microRNAs (27):
- hsa-miR-1272
- hsa-miR-129-2-3p
- hsa-miR-144-3p
- hsa-miR-181b-5p
- hsa-miR-181d-5p
- hsa-miR-186-3p
- hsa-miR-205-3p
- hsa-miR-216b-5p
- hsa-miR-223-3p
- hsa-miR-26b-3p
- hsa-miR-299-3p
- hsa-miR-337-3p
- hsa-miR-33a-3p
- hsa-miR-4273
- hsa-miR-4277
- hsa-miR-433-3p
- hsa-miR-452-3p
- hsa-miR-561-3p
- hsa-miR-582-3p
- hsa-miR-640
- hsa-miR-642a-5p
- hsa-miR-675-3p
- hsa-miR-769-3p
- hsa-miR-891b
- hsa-miR-92a-1-5p
- hsa-miR-944
- hsa-miR-96-5p
